GO term: alpha-amylase activity
Species: Escherichia coli K-12
Database: Gene Ontology annotations
Description: Catalysis of the endohydrolysis of (1->4)-alpha-D-glucosidic linkages in polysaccharides containing three or more alpha-(1->4)-linked D-glucose units.
Identifier: GO:0004556
Parent terms: is a amylase activity
Aspect: molecular function
Evidence codes: IBA biological aspect of ancestor; IDA direct assay; IEA electronic annotation

Genes annotated directly (2):
- amyA (alpha-amylase): enables, IDA PMID:1400215; IEA; IBA
- malS (alpha-amylase): enables, IDA PMID:3005273; IDA PMID:9268356; IEA
